Organism: Homo sapiens
Source: DGIdb

Targets (16):
- RAPGEF3 (Rap guanine nucleotide exchange factor 3): DTC
- PIN1 (peptidylprolyl cis/trans isomerase, NIMA-interacting 1): DTC
- SMAD3 (SMAD family member 3): DTC
- KAT2A (lysine acetyltransferase 2A): DTC
- PLK1 (polo like kinase 1): DTC
- CBX1 (chromobox 1): DTC
- APEX1 (apurinic/apyrimidinic endodeoxyribonuclease 1): DTC
- POLK (DNA polymerase kappa): DTC
- FEN1 (flap structure-specific endonuclease 1): DTC
- GLS (glutaminase): DTC
- L3MBTL1 (L3MBTL histone methyl-lysine binding protein 1): DTC
- USP2 (ubiquitin specific peptidase 2): DTC
- HKDC1 (hexokinase domain containing 1): DTC
- KDM4A (lysine demethylase 4A): DTC
- WRN (WRN RecQ like helicase): DTC
- POLH (DNA polymerase eta): DTC

Compound: SENNOSIDE B
